Organism: Homo sapiens
Source: GenCC gene-disease validity submissions

Genes (1):
- DNHD1 (dynein heavy chain domain 1): strong (autosomal recessive, Labcorp Genetics (formerly Invitae)) PMID:34932939; strong (autosomal recessive, PanelApp Australia) PMID:34932939

Disease: spermatogenic failure 65
Identifier: MONDO:0030531
